Benoxinate hydrochloride
Homo sapiens, DSigDB

Evidence: approved drug, PubChem bioassay activity

Targets (12):
- AHR (aryl hydrocarbon receptor): AhR Potency (uM) 0.28532 uM
- RAD52 (RAD52 DNA repair protein): AC50_uM 33.92 uM
- SCN10A (sodium voltage-gated channel alpha subunit 10)
- SCN11A (sodium voltage-gated channel alpha subunit 11)
- SCN1A (sodium voltage-gated channel alpha subunit 1)
- SCN2A (sodium voltage-gated channel alpha subunit 2)
- SCN3A (sodium voltage-gated channel alpha subunit 3)
- SCN4A (sodium voltage-gated channel alpha subunit 4)
- SCN5A (sodium voltage-gated channel alpha subunit 5)
- SCN7A (sodium voltage-gated channel alpha subunit 7)
- SCN8A (sodium voltage-gated channel alpha subunit 8)
- SCN9A (sodium voltage-gated channel alpha subunit 9)
